Organism: Mus musculus
Source: miEAA, miRWalk GO mature

microRNAs (3):
mmu-miR-223-3p, mmu-miR-301b-3p, mmu-miR-9-5p

microRNA set: GO0050966 detection of mechanical stimulus involved in sensory perception of pain
